# positive regulation of Notch signaling pathway

Organism: Sus scrofa
Source: Gene Ontology annotations
Aspect: biological process
Evidence codes: IBA biological aspect of ancestor; IEA electronic annotation; ISS sequence or structural similarity

Any process that activates or increases the frequency, rate or extent of the Notch signaling pathway.

Genes annotated directly (3):
- AAK1 (AP2 associated kinase 1): involved in, ISS
- STAT3 (signal transducer and activator of transcription 3): involved in, ISS
- TM2D3 (TM2 domain containing 3): involved in, IBA; IEA

Genes annotated directly: involved in, IEA (18):
- CCN3 (cellular communication network factor 3)
- DLL4 (delta like canonical Notch ligand 4)
- GATA5 (GATA binding protein 5)
- HES1 (hes family bHLH transcription factor 1)
- HES5 (hes family bHLH transcription factor 5)
- IL6ST (interleukin 6 cytokine family signal transducer)
- JAG1 (jagged canonical Notch ligand 1)
- JAG2 (jagged canonical Notch ligand 2)
- MESP1 (mesoderm posterior bHLH transcription factor 1)
- PDCD10 (programmed cell death 10)
- RHBDF2 (rhomboid 5 homolog 2)
- ROBO2 (roundabout guidance receptor 2)
- SRC (SRC proto-oncogene, non-receptor tyrosine kinase)
- TP63 (tumor protein p63)
- TSPAN5 (tetraspanin 5)
- WNT1 (Wnt family member 1)
- YAP1 (Yes1 associated transcriptional regulator)
- ZMIZ1 (zinc finger MIZ-type containing 1)

Genes annotated directly: involved in, IBA (7):
- BMP2K (BMP2 inducible kinase)
- MRPL4 (mitochondrial ribosomal protein L4)
- ENHO (energy homeostasis associated)
- POGLUT1 (protein O-glucosyltransferase 1)
- RMP64 (ribonuclease MRP subunit p64)
- TM2D1 (TM2 domain containing 1)
- TM2D2 (TM2 domain containing 2)

Identifier: GO:0045747
Synonyms: positive regulation of N signaling pathway; positive regulation of N signalling pathway; positive regulation of Notch signalling pathway; up regulation of Notch signaling pathway; up-regulation of Notch signaling pathway; upregulation of Notch signaling pathway
Parent terms: is a regulation of Notch signaling pathway; is a positive regulation of signal transduction
Regulates: positively regulates Notch signaling pathway
